congenital nonspherocytic hemolytic anemia 5
Rattus norvegicus, Rat Genome Database disease ontology annotations

A congenital nonspherocytic hemolytic anemia that has material basis in homozygous or compound heterozygous mutation in the HK1 gene, which encodes a form of hexokinase, on chromosome 10q22.

Identifier: DOID:0051006
Synonyms: CNSHA5; HEMOLYTIC ANEMIA DUE TO HEXOKINASE DEFICIENCY; Hexokinase Deficiency Hemolytic Anemia; Nonspherocytic Hemolytic Anemia, due to Hexokinase Deficiency
Parent terms: is a autosomal recessive disease; is a congenital nonspherocytic hemolytic anemia; is a inherited metabolic disorder
Evidence codes: ISO sequence orthology

Genes annotated directly (1):
- Hk1 (hexokinase 1): ISO from OMIM; ISO from ClinVar PMID:25741868
